GO term: tyrosyl-tRNA aminoacylation
Species: Schizosaccharomyces pombe
Database: Gene Ontology annotations
Description: The process of coupling tyrosine to tyrosyl-tRNA, catalyzed by tyrosyl-tRNA synthetase. The tyrosyl-tRNA synthetase is a class-I synthetase. The activated amino acid is transferred to the 2'-OH group of a tyrosine-accetping tRNA. The 2'-O-aminoacyl-tRNA will ultimately migrate to the 3' position via transesterification.
Identifier: GO:0006437
Parent terms: is a tRNA aminoacylation for protein translation
Child terms with annotated genes: mitochondrial tyrosyl-tRNA aminoacylation (1)
Aspect: biological process
Evidence codes: IBA biological aspect of ancestor; IEA electronic annotation

Genes annotated directly (2):
- SPOM_SPCC576.06C (tyrosine--tRNA (Tyr) ligase): involved in, IEA
- yrs1 (tyrosine--tRNA (Tyr) ligase Yrs1): involved in, IEA; IBA
